chloride channel regulator activity
Macaca mulatta, Gene Ontology annotations

Binds to and modulates the activity of a chloride channel.

Identifier: GO:0017081
Parent terms: is a ion channel regulator activity
Child terms with annotated genes: chloride channel inhibitor activity (2)
Aspect: molecular function
Evidence codes: IBA biological aspect of ancestor; IEA electronic annotation; ISS sequence or structural similarity

Genes annotated directly (4):
- NHERF1 (NHERF family PDZ scaffold protein 1): enables, IEA
- CLCN2 (chloride voltage-gated channel 2): enables, IEA
- CHRNA7 (cholinergic receptor nicotinic alpha 7 subunit): enables, IEA; ISS
- BSND (barttin CLCNK type accessory subunit beta): enables, IBA; IEA

Further genes annotated to more specific terms (2):
- CFTR (CF transmembrane conductance regulator)
- LOC100425888
